Gene list: tryptophan degradation Homo sapiens TRYPTOPHAN-DEGRADATION-1
Species: Homo sapiens
Database: Enrichr library HumanCyc 2016
Set type: genes taking part in a curated pathway
Resource: http://humancyc.org/

Genes (9):
ACMSD AFMID DHTKD1 HAAO IDO1 IDO2 KMO KYNU TDO2
